GO0043666 regulation of phosphoprotein phosphatase activity
Rattus norvegicus, miEAA, miRWalk GO mature

microRNAs (1):
- rno-miR-290
